N-formylglutamate deformylase activity
Rattus norvegicus, Gene Ontology annotations

Catalysis of the reaction: N-formyl-L-glutamate + H2O = L-glutamate + formate.

Identifier: GO:0050129
Parent terms: is a hydrolase activity, acting on carbon-nitrogen (but not peptide) bonds, in linear amides
Aspect: molecular function
Evidence codes: IEA electronic annotation; ISO sequence orthology

Genes annotated directly (1):
- Naalad2 (N-acetylated alpha-linked acidic dipeptidase 2): enables, IEA; ISO
